# U5 snRNA binding

Organism: Drosophila melanogaster
Source: Gene Ontology annotations
Aspect: molecular function
Evidence codes: IBA biological aspect of ancestor; IEA electronic annotation

Binding to a U5 small nuclear RNA (U5 snRNA).

Genes annotated directly (2):
- CG4849 (uncharacterized protein): enables, IBA
- Prp8 (pre-mRNA processing factor 8): enables, IEA

Identifier: GO:0030623
Parent terms: is a snRNA binding
